Organism: Homo sapiens
Source: Harmonizome dataset ENCODE Transcription Factor Binding Site Profiles (part 3 of 3)
Set type: transcription factor binding site profile
Association: gene-transcription factor binding site profile associations by binding of transcription factor near transcription start site of gene in cell line
Measurement: transcription factor DNA-binding by ChIP-seq

Genes, continued:
HAUS7, SNAR-B2, ADCY4, H2BC21, GLB1L2, FGF19, TBC1D2B, UBE2L6, CPNE4, ATP5PF, CCR10, NMNAT3, PITPNB, AGA, OR51S1, FAM168A, MIR345, TEDC1, SGTA, CATSPERG, MIR3960, STK25, TEX35, RAX, SLC25A37,
NFKBIL1, SPG7, CST1, AMIGO2, CIART, LDLR, WDR87, PTH2, MLLT1, DDX47, TIGD7, ALKBH4, WDR89, APOL4, MATN4, CBLN1, RRP12, LOC727710, MIR1323, C5orf22, DPF2, C17orf67, NUDT4B, CCDC87, STK32B,
MIR4647, ZMYM3, MAX, GPR137C, SPOCD1, SLC30A5, MIR4252, CBARP, C12orf57, UBE4B, MECR, FIG4, SNORD50B, TMEM201, CT45A6, MIR1260B, MRPS28, LOC100288181, NADSYN1, COG8, MIR1-1HG, PROSER3, PARP3, DNAJB2, PRELID2,
PCGF2, LINC00494, FAM107A, ANO9, GTF2H2B, B3GNT2, ACSL1, CDCA8, HIPK3, SLC6A8, LINC00222, LAMTOR5, AP5S1, HRAS, MARVELD3, MIR4435-2, BACC1, B3GAT2, NDRG1, CIAO2A, DYNC1LI2, TBC1D9B, AKIRIN2, SCO1, SLC35F3,
GALNT10, CARM1, ATP5ME, RHOT1, HNRNPKP3, PTP4A2, LOC100507557, SPO11, UTP23, IFNAR2, DBNDD1, KAT5, MIR3678, ZNF212, NDUFB6, ATN1, WIF1, PAX2, NCEH1, HES1, FBXO4, APBA3, ASF1A, ASNSD1, PABPC1L,
GGPS1, PTPN6, OR2D2, ITM2C, WFDC2, DBIL5P, WAPL, WDR5, GPR17, CTPS1, PLEKHF1, P2RX5, GNB5, BRD8, ANKRD20A2P, H4C11, CENATAC, MAP3K10, MIR1252, MSL3, AQP6, LINC00526, TMSB15B, VTRNA1-1, ZNF211,
BRCA1, MIR4765, SNX29P1, SPN, KIF22, LOC100132352, TBC1D19, GET4, LRP4, EP400, PUM2, LOC100132356, HSD17B10, HOXA10-HOXA9, C2CD4A, GTPBP4, NAA38, CTCFL, KIAA1328, NFX1, CAMTA2, ZNF343, DHRS4, PIEZO1, KCNQ1DN,
PGPEP1, SPRY1, F2RL3, GJC3, GCG, CRACR2B, OC90, RAB9A, PTGES2, MAP3K6, BANP, PYGO2, TEKT2, VPS25, ZNF700, SMPDL3A, ORAI1, NCOA2, OR11H6, ZNF619, SPHK1, PEX11G, EPHB4, AHSA1, SELENON,
ARPC1A, ADORA1, STX11, TSEN34, USP51, ENOSF1, NDUFA13, ATOSB, PPIL4, MAVS, MIXL1, SNAI2, LCAT, FAM3C, PTPRCAP, ETFDH, ADAM8, DHDH, DCUN1D4, RASGEF1C, TP53BP1, ZDHHC2, TBC1D10B, ERICH1, OSTC,
MYBL1, WDR44, SIPA1L3, SLC22A23, ALDH7A1, SPNS1, FKBP4, PCDHB16, RRAGB, LRIG2, TANGO6, TMED1, CYP3A4, ZNF664, TMEM243, CALHM5, C19orf12, DOCK3, USF2, PARP6, RRM2, UNKL, FAAP100, ZSCAN29, DNAJC11,
C11orf71, PRIMPOL, MACIR, TUBGCP3, PAXBP1, CT45A1, ANKRD9, ZNF280C, MTMR11, PCDHB4, NMRAL1, CD93, ANGPT1, CXXC1, METTL21A, BCL6B, CDC42BPB, CEL, FMNL3, GAREM1, CBX8, PKNOX2, LXN, EPHA10, RPAP2,
PAF1, TGM2, ZNHIT2, IL17REL, BCL9L, ALG10, KLHL20, OMA1, SKIC8, ST13, CCDC92, MIR19A, MLLT10P1, ACSL3, PEAR1, AANAT, TMEM102, ARHGEF39, SCO2, CREBZF, TMEM63B, FBXO16, SH3BGRL3, AKTIP, MIR1228,
OTOP2, NOC2L, NSMCE4A, ZNF425, MYH16, VEZT, MIR4666A, E4F1, PCDHGA2, MIR130B, KCND2, RBPJL, SPINK2, PLK2, GRIN3A, SLC35C1, TFCP2, CDADC1, BOLA2B, E2F3, ALDH2, COG6, NPY6RP, RSPH10B2, LIPC,
NDUFB9, POLR2J3, IFITM2, SMS, CCDC178, ABCA15P, MAPT, SURF1, PSENEN, ANAPC2, RNF207, CCL8, AFF1, UBE2G1, MCF2L-AS1, LRRC46, LINC00160, USP38, STX2, LACTB, CIROZ, ARRB2, FAM220A, NUP210P1, TAF1B,
CARD9, C16orf95, FBXL9P, RPL5, PELO, CIRBP, ADAM30, MIR1181, CENPS, OPA1, SH3BGR, C1QA, LEPR, MBTPS2, PEAK1, RIOX2, UBXN2B, SCMH1, ACRV1, KDM5C, RALGAPB, CXCL12, GPCPD1, MIR3130-2, HBQ1,
CYP46A1, RAB11A, RSAD1, SHISA4, NQO2, FLJ42627, PPP2CA, FGF18, PLEKHH3, SOCS3, MYH10, THEM6, FAM86C2P, SH3BP5L, RAB8A, MAPK14, MED29, MYRIP, NOP53, TP53, MARCHF8, SNHG11, FAM50B, TTC39A, VIPAS39,
GJC1, GGNBP1, NAPB, CBY3, TRAF6, RAP1GAP, DPM2, LOX, NUMB, RSPO2, SDC2, TSKS, FLI1, SPATA2, APOA5, TMEM121B, NTRK3, DGAT1, GABARAPL3, MGA, NBEAP1, CHDH, TCEAL1, CHAF1A, SPEF2,
ENDOV, MIR4505, ADRM1, SNORA16A, C15orf61, MED14, UBXN10, MYOG, ABTB2, SECISBP2L, MBD1, ELF3, UQCRB, MIR22HG, SNORD36C, ARIH1, MRPL40, FXYD3, KYAT1, CMSS1, PCNP, DIP2A, MIR4664, ZNF787, GNAT1,
KLHL21, GSE1, LOC100190940, PATZ1, NR4A3, RPL10, ACO1, MCCD1, ARB2A, MESP2, TUBB2A, PTTG1IP, FBXL8, DAZL, ZNF75A, IRGM, NES, GLB1L3, CCSER2, UXS1, BLOC1S2, MTNAP1, TBC1D14, ZNF778, PRTFDC1,
ADCY3, PKN3, ROBO3, MIR3663, PROKR1, FMOD, SMIM45, TACR2, TCEANC2, PLXNA2, APOD, OXSR1, AQP3, RNF216P1, AAK1, CPEB1, TEN1, TBCA, ROMO1, YIPF6, GJB5, HNRNPDL, MRM3, WDFY2, STARD7,
ZNF771, MIR130A, NELFA, PSG5, SNORA61, CYB5R4, GEMIN6, SPECC1, BATF2, MYH7, C9orf43, ZNF354B, ELN, TOM1L1, POTEA, RASA2, RETREG3, ZNF221, ZNF620, CAPN5, MIR451A, FLJ36777, KCNJ5-AS1, PCDHB13, ESYT1,
PCDHGB2, SP9, AP1S3, SIX5, TCN2, MYCN, WFDC10A, USP13, TREH, LZTR1, MIR449B, DDX21, RHOC, TDP1, ADCY9, SSX5, RAB12, SERTAD1, SIK2, ICE2, OS9, SNORD36A, SEH1L, MESP1, RPL39,
CARD6, DEDD, AGPAT5, MIR762, CKLF-CMTM1, GOSR1, ASPHD1, LARP1B, HSF2, MND1, PPM1F, SRF, LOC100505622, MIR3615, MGC12916, DENR, CDHR2, HEXD, PES1, FAR1, PRPH, P4HA2, LMBRD1, OST4, DHRS12,
RRBP1, ACCS, RNU4ATAC, HMSD, BRWD1, PGAP3, EFCAB13, GTSE1, FBXW10, SYNGAP1, NDUFV2, DDX42, MALL, BCL2L11, ABHD3, AMBP, SLC35B2, TP53BP2, PSG10P, MYC, GDAP2, BTBD18, INSR, TESC, DPH1,
TMEM175, RSKR, ZNF34, AHCY, CAMK2B, CAAP1, MIR3659, CBX6, SLC9A4, CFAP210, C11orf16, ELL, EIF2S1, LOC100507373, NKTR, ZNF836, ANXA4, PGRMC2, MIR4738, HAUS6, CCNDBP1, TSGA10IP, GATA2, ZSCAN10, SCARNA2,
HTR1A, SYNGR2, POFUT3, GAS2L1, IRX5, CFAP68, PRR14L, MIR1915HG, SMCO4, P2RX4, FLVCR2, MGAT2, NLE1, ZNF559-ZNF177, LINC00487, GJD3, LRRC8A, ECD, AP1S2, LOC100505666, SPATA31E1, ZDHHC18, PLEKHA8P1, ALDH3B1, ELK1,
TEX261, ZMYM5, RILP, HPX, MMP11, ZNF560, SELENOT, MIR4658, UFD1, PTPRS, DDTL, SLC25A36, CCT2, TUG1, ERP27, RICTOR, EFL1, MRPL38, SLIRP, LPGAT1, PSMD1, ORC6, ATL3, F2R, NCALD,
MIPOL1, PYM1, NDUFS7, PRPF6, CDKN3, PAIP1, ZSWIM7, DPYSL4, UBE2F, FOXH1, ILK, NEK8, RGS9, OR2C3, LCTL, POLR3E, MIR646HG, GALK1, IRS4, CMTM5, FAM167B, RPS3A, USP16, DDX52, SNORD111B,
TMEM192, BTBD1, PTPRJ, GABRE, ADAMTS9, ROM1, KHDC1, INPP5A, STUM, GPR37, ZNF341, LINC00460, ELOVL4, SLC2A4RG, GUSBP1, ZFYVE9, SNORD83A, CCDC88B, ABITRAM, CEMIP2, COX14, SUOX, MIR17HG, GUCY2EP, TFEB,
CRKL, SEMA6A, PLCB1, PWWP2B, TMEM41B, CRCP, RAB23, TPH2, CMPK1, MIR100HG, LINC00324, PGLS, GPHA2, HELZ2, LAPTM4A, SBDSP1, SNX17, CRTC2, DIS3, UBE2Q1, PCDHB7, VPS72, ATP1B3, PRSS41, ZNF439,
HGFAC, KLHL12, SNORA52, H3C7, ZMYM2, MIR760, FKBP1A-SDCBP2, DIAPH1, AZIN1, DDX51, FAM66B, MMGT1, MON1A, CCRL2, SLC25A1, MTFR2, METTL5, SDF2L1, FAABTP, PCDHB6, DNPEP, DAGLA, SRSF9, RPUSD2, EFHD2,
FTX, MX2, JUP, TBPL2, HTT-AS, GREB1, HSD17B7, FMC1, AQP7, CIZ1, ZXDB, ADRA2A, CRYAA, MED13, CDV3, DUSP9, GPHB5, IRF9, CXCL11, EMC4, GDF1, RPRML, HMOX2, HLA-E, ZNF761,
TMEM82, SNCA, IL6R, SNORA10, TRIM65, CHCHD6, G3BP1, C10orf120, MAP3K15, CGRRF1, PPP3R2, CHLSN, MIR133A2, DKK2, BRIX1, ARMC5, LBH, HES3, PGLYRP1, PIK3AP1, ENOPH1, ITPR1, MOB3A, PDZD7, POMT1,
PPM1J, MRPL17, IFNG, LOC730668, SMPD2, DNAJC14, SLC9A8, SYS1-DBNDD2, SPEF1, OGG1, AGFG1, ADISSP, TTLL12, RNMT, VPS18, HSCB, MAFG-AS1, RANBP9, PIERCE1, STEAP1, LRRC8C-DT, PRR23B, HECTD1, PIP5K1B, RD3,
SLC6A1, TOR2A, RBM15, FAM177B, COPS7A, CLDN23, SERPIND1, SUGT1P3, KLHL18, IL27, PCDHGB3, LINC01551, ISL2, FGF7, CD74, WT1-AS, PGP, RTL9, TTC19, UPK2, LOC100128239, RPS28, NR6A1, OSGIN1, RPN2,
NAT10, MIR1238, FICD, MSH6, PAXIP1, ACAP3, C9orf50, OTOR, NOAZFP, LOC91450, SLC27A2, ACADVL, REL, ZNF763, P3H1, TIMM44, TBC1D7, INTS15, MIR4254, UBA6, PPA2, WDR62, SLC26A6, OR2A7, PPP1R3E,
ZNF585A, LOC90784, CAD, FOXK1, ZFP69B, WDR54, SEPHS1, CREB3L4, LOC285847, LRRC8B, KLHDC9, GBE1, PCSK6, BTC, SGSH, CCDC42, LOC283731, MRM1, CDC42EP2, RTN4R, ORC1, CDH22, SKIC3, TASOR2, ZXDC,
MIR3935, GPSM2, MTERF2, LINC00242, F11R, SNX3, SLC4A2, FXYD5, RIOK1, SLC9C1, TMEM263, NR5A1, FAM133B, CPZ, PCDHGA4, ZBED1, CCDC88C, EPPIN-WFDC6, CFLAR, LOC730102, FNDC3A, ANXA2P2, WIPI2, MYL3, CUL5,
H3-3B, ARL3, LOC100507140, INF2, PRICKLE1, CLDN6, ATP7A, RASGRP1, CHRAC1, GYG1, RPS10, SNORD124, SEC14L1, H2AC4, FAM229B, TANGO2, INPP5B, MIEN1, ZNF2, HRK, ATP5MK, OR2L13, CHCHD4, HIF1AN, LOC286238,
DLL3, MIR4718, SNX11, PYCARD, RABGGTA, CDK8, CDC73, COG3, CILP, SNORD43, SCARB1, BLID, EML5, TMEM217, STOX1, CDKN1C, TPP1, ANKRD36B, MIR4645, ALS2CL, TLR1, DYNLL1, ADAM15, GLRA2, TEX22,
TUBGCP6, ZNF843, UBE2A, KCNQ4, PCDHGB4, TMEM170A, PLD2, TMBIM4, COLEC11, N4BP3, FIMP1, FRS3, PAN2, TBC1D22B, SNAR-A12, SF3B4, TMPRSS9, CISH, SIRT7, MIR636, ITLN2, RSL24D1, ATP5MC3, MAPKAPK3, GTF2F2,
TBC1D4, DDAH2, NBR1, ZNF354A, SLC7A9, CEACAM1, FOXJ3, THAP11, PPARD, EIF4E2, MED26, CCZ1B, HIP1R, ANKRD31, ITGA1, LOC642361, MAP6D1, GSTA5, RNF216, AQP11, ING2, BLOC1S5-TXNDC5, IGFLR1, TMEM95, ABHD14B,
ZCCHC8, DSTN, CECR3, LOC100130950, LOC100507194, SCN8A, CCDC163, MIR1293, MOGS, ANKRD34A, STRA13, OR2A25, ZNF503-AS1, PRKCG, KIF27, FST, MYCNOS, CYTL1, FAHD2B, TRAF4, PIBF1, AFDN-DT, TK2, RAB11FIP3, DLX2,
ZNF684, NT5DC2, CYMP, KLRC4-KLRK1, SLC2A11, PCDHA4, NR2C2AP, ZKSCAN8, HOXC6, RND2, TMEM64, SRSF8, SNX30, NWD1, HYOU1, SPTBN1, PTPN18, PIGF, SH3RF3, SFI1, PRAMEF11, B3GNT7, FAM8A1, SLC52A3, ZNF503,
GLP1R, AP4E1, SDHA, ZNF594, ABCB8, CCDC171, BRSK2, ZNF696, MIR4280, FSD1L, CLSPN, NFU1, NHSL1-AS1, FBXO40, CENPC, FASTKD4, LTBR, TRIB3, SLC48A1, WWOX, RHOT2, CFL1, FARP2, GADD45G, RBM48,
DNTTIP1, NDUFA7, STPG1, H1-10-AS1, PRSS21, CABP2, NBL1, TMSB15A, LSM4, CTCF, AP2A2, C17orf75, SOFU1, MIR17, ZFP64, RNF224, CNNM4, ADIRF, MIR4648, MIR3188, MIR29A, MIS18BP1, LOC728752, USO1, ANKRD17,
SLC36A4, MTF2, NEK1, ZDHHC13, ACTR1B, ZNF346, RALGDS, YDJC, PRPF18, TRAF3IP2, SLX1B, UCN2, RAP1GDS1, RSF1, EXOC2, GTF2I, TRIM5, TMEM120A, L3MBTL1, OXR1, MIR4319, CROCC, SNORD114-21, CYB5A, CRH,
NADK, PRND, PFDN2, DBP, FAF2, CNOT6L, LOC100505478, TMEM191A, LRRC10B, UBE2E3, GRM1, ALDH18A1, KIF20B, TGFA, NCK1, SLC7A7, PLAGL2, CXCL3, CCDC73, CCER1, ZBTB21, ZNF600, BICRAL, PSG11, VN1R2,
DEK, ZPBP, SH2D3A, TMEM128, ELFN2, SH3GLB1, ASB13, PIGX, DNAJB8-AS1, BBS12, DIPK2A, MBOAT1, SPSB2, LOC100507600, FAM43A, LCORL, KLF14, LOC100128531, STX16, TBC1D24, CASK, KCNK13, RASSF7, THRAP3, SIGLECL1,
CATSPERT, SDHD, MDGA1, GAL3ST4, OR4N4, CHEK2, KANK1, SPATA2L, KCNB1, ATF7IP, MESD, ATF1, PCDHGA10, TONSL, PRKCB, ACVR1, MSRB1, CERCAM, PKIG, SH2D6, COQ2, NRBF2, RELL2, C5orf58, WASF1,
SLC38A2, CFAP184, SHOC2, UBAC2-AS1, ZDHHC6, GALNT16, CHN1, STKLD1, PCDH12, ZNF767P, CFAP276, ACOT11, MIR548Q, SGCZ, BCR, MAP2K2, USP22, AHSG, CRIP3, KCNH2, TMEM234, HEATR5A, BDH2, FAM151B, CYB5B,
LCN10, ABHD4, TRIM37, PIWIL3, BICD1, DCLK3, OXTR, NUDT9, TSC22D3, TTYH2, CDK14, BIRC2, HYCC2, CASD1, FOXG1, ALG11, BRAF, AHRR, NRN1L, PTS, MIR942, TRH, HNRNPH2, LYPD6B, FAM215A,
MIR4492, NR1I2, RALGPS2, TMEM51-AS1, GATD3, SNORA71D, FREM3, POC1A, ANXA11, RSPH3, POPDC1, BCL2L14, LRRC15, SAMD15, HYAL3, LCN8, ALK, TAF7, LRSAM1, WIPF3, SNORA80B, PEG10, CLN6, LIX1, LRRK1,
NR2C1, SLC4A1, RPL10L, RTL1, MIR601, TTF2, TNNT2, DLG5, GNPAT, CYP51A1, C9orf40, SFXN5, MORC2-AS1, SRSF1, MIR578, FZD7, HPS6, CAV1, RBP3, GFI1, KLHL7, CAPN11, DHX9, CCDC127, NIT1,
RGS20, GPR173, HELZ, DNM2, THADA, RAB6A, ARL6IP1, MIR3155A, CTIF, B4GALT3, F2RL1, SLC6A4, ZDHHC8BP, ARHGAP4, CYFIP2, PRSS38, CTNNA2, ZFP91, ARHGAP5-AS1, MRNIP, ARSG, C1QB, RACK1, MIR3128, SERGEF,
UBE2W, ENDOG, DUSP4, PRICKLE4, CNOT11, S100A14, SETD1A, CCL27, IRF2BPL, METAP1, HDAC10, TICAM2, RPS10-NUDT3, INO80, CCL25, GRIN2A, GH2, CHRNE, FBXO17, ABCA3, H2AX, SCAMP1, VOPP1, FDXACB1, LOC284837,
CHCHD10, CLIP1, BCL2L12, MAF, DDX20, AKR7A2P1, FAM66D, MAP4K4, SLC67A1, DEPTOR, KCTD8, PSORS1C2, ACER2, ARFRP1, CDCA4, LOC729609, LOC100271832, RPL3L, ADSS2, BNIP2, ZNF589, ZSCAN21, LINC00612, CELSR2, LINC00115,
GRWD1, SLC5A5, SENP3, FANCI, PHKG1, IL40, ACKR1, GPR142, F13B, COQ10A, ZNF280A, MCM3AP-AS1, H4C3, MIR3618, POLR2I, MIR93, LCE1A, IL20, ATP6V1D, MMP17, ZNF777, KLHL3, NPFF, C1RL-AS1, WDR41,
AMER1, GNAS, PRPF38B, SLC35G3, TMCO1, POLG2, WHRN, MAN2C1, TMEM191B, C1orf122, FUCA1, ZNF319, NFS1, ARTN, PARP12, SHISA7, SLC61A1, CNTNAP4, SLC35G2, SUSD4, PIGH, USP15, PBXIP1, PTPRD, TTC5,
CBL, ANKRD6, ADAMTS8, MC1R, TPGS1, OGFR, SGF29, SERTAD2, IFFO1, ZNF274, ABHD18, ZNF490, MIR101-2, MYCBP2, BOLA3-DT, PPP1R3B, ABLIM3, CC2D2B, PPFIA3, TBL2, CRYM, ATP6V1A, LOC642852, MIR432, MTIF2,
CD72, ADRA2B, SNORA33, PXT1, ARIH2, TEF, LINC00240, MINDY1, MLST8, ZNF205, MFSD6L, UQCR11, CMIP, CAMLG, KATNB1, ATP1A1, NXPH3, FNDC1, PPIF, PRDM9, CNNM2, EIF4E, NDUFA10, EPO, WDR6,
CLIC3, CREB3L2, RB1CC1, RGMA, PTMS, ST6GAL1, OR3A4P, KEL, SGSM2, TCHP, LOC100506990, EPM2AIP1, TP53INP2, MGAT4A, FBXO38, TMEM200B, CT45A2, ABHD15, SNORA44, CRLF3, PIGW, PTEN, SCAI, RUFY4, CCDC6,
POLR3H, PPP2CB, INHBE, RNF150, TSPAN1, KLHL26, ADGRB3, PPP1R26, RAB5IF, IL27RA, SEMA3G, CORO1C, LINC00323, KIAA1549L, TP53I13, NOC4L, UMODL1, ORC5, ANKRD19P, LOC100506474, LOC100287944, MARCKSL1, SPRED1, ZDHHC16, GABBR2,
SRGAP1, CR2, CTNNA1, RPL10A, GALNT18, TCL1A, AVPR1A, CPNE3, TBX1, MIR129-1, LIN7B, H2AC25, PRR16, CREB1, CD160, RPL35, KIFC2, VSTM4, GBA1, LINC01194, HADHB, TMEM134, RASGRP2, ATAD1, NPPB,
REEP4, YARS2, VPS13C, KBTBD13, CCDC9B, ATP9B, NOMO2, RMDN1, MEX3B, FZR1, ANAPC7, NCKIPSD, ZHX1-C8orf76, MARCHF5, UPF1, UIMC1, DUSP18, DOCK8-AS1, MIR3654, NIPAL3, SORD, TAB1, RAB32, BMS1P1, SLC30A4,
C8G, ZNF250, NPDC1, ADSS1, AK3, LRATD1, RNF214, DIPK1A, MARS1, FHL3, ZDHHC1, RAB11FIP4, GPR37L1, PTPN11, AADAT, SCAF4, NPRL2, ZFC3H1, CHP1, SNORD115-20, PCDHA6, TSPAN6, RNU5E-1, OR51B5, CDKN2C,
SERF2, OR13H1, APOL2, MARCHF2, KCTD17, GATAD1, AOC4P, WFDC3, RTL10, TLN2, PRKAA1, DEFB114, TPI1, SPRY2, MECOM, SPINK7, ATOSA, PRRT1, GSTP1, ISOC2, GPR55, MIR373, MIR1234, LOC100130238, BAP1,
GFER, KAZALD1, SGO2, HS3ST1, TIPE2, ALAD, VEZF1, SLC16A5, TSC22D2, AMOTL1, SOCS1, METTL26, RAD1, MIR3614, LYN, TADA2B, P4HA3, GIPC3, COIL, IL17D, TMEM65, NME1-NME2, LURAP1L, PRPF4, MDP1,
LINC00102, SNX5, TMED3, CEP19, TTPAL, IRF2BP2, CGB1, IKBIP, GGT6, UCK2, GPR39, MIR1180, ALX4, MIR4686, LANCL3, MTHFD2, MIR191, GAD1, PPP4R2, SORT1, PRR7, COL1A1, MYCL, NT5C1A, STAC3,
GUK1, MIR1908, ZNF446, KBTBD3, B3GALT6, MELTF, CALCB, PDIA6, MIR3940, LPIN1, CEP120, APOBEC1, NPAT, GDF11, HOOK2, CLASP2, C2CD5, ABI1, UTP6, CLEC2A, HTR6, SLC23A3, TNFRSF21, PDCD4, PHLDA2,
PAX9, HAR1A, MIR675, PCDHGA8, MORC1, COL14A1, EPDR1, PELI1, TSFM, ADPRM, SEC24B-AS1, LCOR, RPL13AP3, MIR933, SMIM8, TRAPPC3, ARC, WDR88, SLC19A2, HUNK, EFNA2, IFI6, CCDC28B, TUBB4B, DPAGT1,
ISCA2, LOC100129027, PDXK, FAM161B, MS4A8, SDHAF1, CAB39L, KLHL15, LMBR1, ZNF544, RNLS, GSDMD, PIGZ, DHX8, PLSCR3, PPP1R21, ZNF772, AIDA, LRRC41, MIR148A, MRPL16, ZNF251, AHNAK, LOC100288069, EIF3I,
DDX55, TRIM45, ILF3, ZNF443, GUCY1B2, KLC2, STIP1, RNASEH2C, IRF8, PCDHA3, CARS2, CFAP206, SHANK2, CDK13, CENPS-CORT, LARP7, RPS29, LRRC72, POC1B, PARD6G, BACH2, BIRC7, TMEM43, MAGEL2, CLTA,
PRKCA, XKR8, SH2D3C, FABP3, TFR2, TRPC4AP, NCOA5, GNPTAB, HOMER3, ADAM12, NOL3, LOC642236, CDC37, SYT8, PCDHAC1, DDAH1, MCIDAS, PGM2L1, TALDO1, SECISBP2, FGF14-IT1, TMEM38A, BBIP1, CHPF, SNAR-A2,
DNAAF9, SNAR-A13, NDUFA6, COMMD5, BTBD8, MTA2, YRDC, LRP10, SNORA6, DUSP10, CLCF1, REX1BD, FOXL2, RGS4, TSACC, AGER, ZNF785, C19orf25, PRPH2, CNOT7, SRRM1, MIR4443, TLE3, SNORD35A, SPIRE1,
RAMP1, ARL6IP4, SUMO3, SNAPC4, CFAP410, INPP5D, PCDHGB1, UBE2G2, KCTD6, CCNO, AQP10, RCOR2, SPTLC2, TRIP4, GTSE1-DT, ZNF69, CRBN, TSPAN33, PLEKHG2, TRPV2, MIR449C, SLC9D1, DNAH7, SETDB1, FBXO6,
BTG2, PRKAG1, FPGS, EMID1, BEX3, PCCB, BBS10, TUBGCP2, CRB2, MTMR3, B4GALT7, BLTP3A, REEP5, ZDHHC22, WAC, ARHGEF16, IL36B, KRI1, SLC18A1, CCDC175, HJV, TMEM105, FZD9, POLR1B, TMEM79,
NCAM2, DLG4, CAPZA2, C19orf73, ZNF781, CXorf49B, CSRNP2, BORCS5, PFKFB4, ZNF765, SLC30A3, CMTM8, VPS37A, COL27A1, E2F2, PTDSS2, CNTNAP1, FBXO48, ZNF883, TXNRD1, SLC9A7, PRR14, PABPC4, ASAP3, LINC01963,
MIR330, GASK1B, CFAP157, OTUD4, PCYT2, MIR4732, RAPGEF6, URI1, GRIK2, SLC25A29, NLGN3, TAGAP, MIR4253, SLC35E4, COMMD8, PRICKLE3, GABRB1, SEC61A2, OSCP1, PIR, CACNA1H, CEBPG, SATB2, MAT1A, CPNE5,
CRYZ, NFATC1, PCDHA13, CACNB3, ATP11A, DTNBP1, KCNQ1, SNORD115-34, TTC9B, SKIL, COX15, PRLHR, MRPS33, FAM184A, TATDN1, SLC25A22, FAM241B, ADM, GRK2, TMEM268, FLOT2, SEC14L5, MRI1, COG1, KIF5A,
SMAD4, ONECUT3, LOC100505795, SMG7, SGPL1, PAFAH2, UNC13B, C20orf203, MIR4782, CIAO3, PSG3, PCTP, SNX1, PCOLCE, NPPC, CEACAM5, KMO, PRDX5, EP300, ZBTB11, CCDC144A, PCDHB17P, ANGEL1, YTHDC2, FMO4,
C3orf80, ZBED6, RIPK4, PNISR, IMP3, CDK5RAP1, SNAR-I, LSG1, COMTD1, GKAP1, PAH, PENK, PARK7, RPSA, SRSF2, RAET1K, PPP1R14B, POLE3, CALB1, SDHAF3, FBXO7, CSRNP1, RASGEF1B, MATN2, MIR148B,
RSBN1, NIPSNAP2, MYSM1, ERLIN2, PYGB, FAM89B, CXCL1, RBM7, LOC284412, GSTA1, CTNNBL1, STX16-NPEPL1, EGR2, VNN1, MTMR4, EHD4, ENTPD7, CIMIP5, CA14, ZNF548, PDE11A, KRTAP10-4, IL6ST, PGAM1, STUB1,
DYSF, PTPRU, ATP5MJ, KIF26B, HACL1, CCDC43, FEN1, DDX27, BCAP29, MIR425, ARVCF, MGC72080, XPO5, ANKRD13B, SCARF2, TNFRSF9, CCL16, MARK1, FAM149B1, MAPK9, ROPN1, SDHAF2, MIR4724, SLC25A18, ILF2,
MIR4690, ARHGAP11A, DDX49, PCP4, LOC100287042, SUB1, DSCR8, GPRIN1, PLEKHG7, ZNF804B, ASXL2, SLC25A24, MIR548W, HSD17B1, HECTD2, URGCP, MTDH, GPAT4, UCHL3, ALG9, ALYREF, STK11, MIR4801, LRRTM1, URB1,
FHIT, APRT, CEBPD, KLF2, LOC286059, MIR1915, ZNF469, OR4S1, LYSMD3, PCDHB8, CLSTN3, NKIRAS1, MIR3199-2, ABTB3, CDPF1, LIG4, C16orf86, NIBAN2, DNMT3A, GOPC, CHMP4C, KLHDC2, RAD21L1, DUSP1, ZNF286B,
ARL4C, HAPLN2, AQP8, TBX6, EGFLAM, TFPI2, SP5, CEP57L1, SELENOV, RPL11, KCNQ1OT1, NT5DC1, AGAP1, EPN3, TMEM100, CGB2, SNX8, THAP9, PRR12, MIR4294, SMCO1, ATXN3, SUZ12P1, PPIB, FXR1,
MRPS27, EPC1, NR4A1, NUCB1, KAT6B, PFKL, MGRN1, MIR4697, ANTKMT, KIF18B, TLR3, BCRP2, RNF215, GSDMB, KIF9, WDR26, LOC440600, BHMT, NAA80, LINC02389, SH3TC1, FAM86B1, RIGI, PINK1, ZNHIT1,
LRRC20, GPHN, ZNF805, RAB40C, WDR70, GFOD1, SH3KBP1, CEP192, DMAP1, CXorf49, GLP2R, TMEFF1, PLPP3, ZC3H12C, PRSS50, CLCN2, TNFRSF10A-DT, LIMK2, N4BP1, MIR202, LOC100130987, MTREX, IMPA2, VSIR, UBE2O,
RERE, UBQLN1, SYN3, SACK1H, MTMR9, PSMF1, MRPS12, CCDC93, TBC1D12, MIR518C, ZFP91-CNTF, MIR24-1, MIR7-2, RAD51D, SLC15A4, EID2B, CCDC144BP, PMS2, NLRP8, SEMA3F, B4GALT6, TAB2, PCOTH, FASN, ATP6V1G2,
PGBD2, ZNF613, SORCS2, FBXO22, HAS2, DHX29, ALOX12P2, POLR3K, PRKAB2, DCAF7, SLC12A2, ORC4, KIFBP, NDC1, ADCY1, CIC, KDM1B, ADAMTS9-AS2, SPDL1, BMP8A, TLE4, GDF7, MIR4769, ISOC1, KIF1B,
CHST2, TTC31, CADM1, AMZ1, ZNF555, EGFEM1P, LIF, CDK20, SLITRK5, USP43, RAB3IP, LRG1, HGSNAT, CCDC154, POLR3A, IREB2, SDHC, ALOXE3, RDH5, LINC02249, BROX, TUBA1B, HHEX, H4C5, MIR4777,
DSN1, HBA1, TYW2, TMEM132E, SH2D4A, NSUN5P2, IL2RB, MCHR1, C15orf40, MDM2, ZNF783, SOS1, DRC8, GAB3, MIR1233-2, PRMT2, P4HTM, NOTUM, KRTCAP2, MTCH2, RPL13AP6, DGKE, NOL9, ITGA4, GFI1B,
REV1, CUTA, UBE2D1, GMPR, ARL2, ZC3H12A, NAP1L1, NPR1, TMEM150A, ZBTB42, GYS1, MINPP1, CDC40, CDC14B, SERPINB1, LUC7L2, TMPRSS13, PRR18, MFHAS1, ANKRD52, SLC25A20, PLXND1, POU2F1, CCDC159, HCN3,
PCDHA5, CPLX1, ZNF266, SPTBN5, EHMT1, IMP4, PXK, ADNP, YPEL2, ZNF584, KLHDC8B, LAP3, TSPYL1, DNAJC12, TRPC7, PLCL1, WDFY3-AS2, CMTM6, VPS41, OIP5, CUX1, CRYBG1, CLGN, SRBD1, C11orf24,
ZBTB43, LINC00466, C6orf89, TOX4, C2orf42, ITPK1, SEPTIN2, CD320, CUL4A, KRT8P41, CCDC144CP, CNTROB, YOD1, INPP5E, ITGB8, IL17RB, POLM, PPP1CA, CCL23, LOC388242, LOC440028, NOG, PLAUR, ESPN, ACHE,
ZNF442, IBA57, MIR190B, MACROH2A2, TTLL11, RBBP6, ANKRD39, C21orf58, TMEM161A, ILDR2, B3GNT8, MERTK, ELOVL2, GOLIM4, KCTD12, IQCB1, FIBP, YBX3P1, PSMD9, YJEFN3, NICOL1, WDR97, CCDC88A, GGT8P, SLC18B1,
GLTPD2, MRPS16, CHST13, EIF4ENIF1, EPHA2, ABCA17P, PTCD2, FRG1BP, RAB18, TIGD2, PSMD3, RAI1, IL36RN, MAST1, IPO9, EVI5L, GLRA1, TGIF2-RAB5IF, BRD4, PRSS23, TCERG1L, PAN3, ISLR2, RBM39, POMP,
TMEM198B, FXYD7, RPL12, PCSK1N, PYROXD1, JAG2, TRMT112, NKAP, DGKH, MRGPRG-AS1, HDAC3, FAM161A, ZSCAN20, GINM1, NKAPP1, EXOSC6, HOXB6, CARMIL1, TESK1, SLC30A2, REXO1, SNORD15A, MRPL10, ADORA2B, DEAF1,
HHATL, PNOC, PPP1R3D, DAAM1, RRAD, ZNF22-AS1, ZBTB17, DEDD2, LOC153684, FAM106A, FUCA2, OLFML3, RBM4B, DCUN1D2, ZIC2, TNFRSF14, NTRK2, EXOSC3, MED11, NIBAN1, TDG, TSC2, ANKRD10, FZD1, TLE5,
SSBP4, PCGF5, GPR68, TOLLIP, RET, NAPA, RAVER1, SLC25A30, SNRK, DSCR4, QPCTL, CCDC77, POGK, POLR2J, TOP2A, RPLP0, ATXN7L3B, EPB41L4B, SORCS3, TMEM239, DENND2C, KCND1, SMTN

Gene set: CTCF_K562_hg19_4
